microRNA set: Braf
Species: Mus musculus
Database: miEAA, miRTarBase mature

microRNAs (12):
mmu-let-7b-5p mmu-miR-149-5p mmu-miR-1958 mmu-miR-1983 mmu-miR-2183 mmu-miR-224-5p mmu-miR-296-3p mmu-miR-345-3p mmu-miR-412-3p mmu-miR-463-3p mmu-miR-5116 mmu-miR-703
